# regulation of cell growth

Organism: Xenopus tropicalis
Source: Gene Ontology annotations
Aspect: biological process
Evidence codes: IBA biological aspect of ancestor; IEA electronic annotation; ISS sequence or structural similarity

Any process that modulates the frequency, rate, extent or direction of cell growth.

Genes annotated directly (1):
- wfdc1 (WAP four-disulfide core domain 1): involved in, IBA

Genes annotated directly: acts upstream of or within, IEA (5):
- LOC101731600 (cysteine-rich motor neuron 1 protein)
- stk11 (serine/threonine kinase 11)
- bmpr2 (bone morphogenetic protein receptor type II)
- igfbpl1 (insulin like growth factor binding protein-like 1)
- kazald1 (Kazal type serine peptidase inhibitor domain 1)

Genes annotated directly: acts upstream of or within, ISS (4):
bap1 lamtor1 lamtor2 mad2l2

Further genes annotated to more specific terms (15):
cgrrf1, cxcl16, dbn1, dbnl, LOC101734770, nme6, osgin1, osgin2, plxna4, rptor, sh3bp4, slit2, ulk1, ulk2, zfyve27

Identifier: GO:0001558
Parent terms: is a regulation of growth; is a regulation of cellular component organization
Regulates: regulates cell growth
Child terms with annotated genes: positive regulation of cell growth (6); negative regulation of cell growth (8); regulation of extent of cell growth (7)
